Organism: Xenopus tropicalis
Source: Gene Ontology annotations
Aspect: molecular function
Evidence codes: IBA biological aspect of ancestor; IEA electronic annotation

Genes annotated directly (3):
- cycs (cytochrome c, somatic): enables, IEA; IBA
- etfa: enables, IEA; IBA
- etfb: enables, IEA; IBA

Genes annotated directly: enables, IEA (8):
- ciapin1 (cytokine induced apoptosis inhibitor 1)
- cyc1 (cytochrome c-1)
- cyct (cytochrome c, testis)
- LOC100490338 (protein mono-ADP-ribosyltransferase PARP12)
- mt-co3
- mt-cyb
- sdhb (succinate dehydrogenase complex subunit B, iron sulfur (Ip))
- sdhc (succinate dehydrogenase complex subunit C)

Genes annotated directly: enables, IBA (4):
- fdx1 (ferredoxin 1)
- fdx1l.2 (ferredoxin 1 like gene 2)
- fdx2 (ferredoxin 1-like)
- sdha (succinate dehydrogenase complex subunit A, flavoprotein (Fp))

Further genes annotated to more specific terms (22):
mt-nd4l ndufs3 ndufs8 mt-nd1 aifm2 ndufs7 ndufa10 ndufv1 mt-co1 mt-nd6 ndufs1 mt-nd2 COX1 mt-nd3 ND3 uqcrfs1 mt-co2 mt-nd4 mt-nd5 ndufv2 etfdh ndufs2

GO term: electron transfer activity
A molecular function representing the directed movement of electrons from one molecular entity to another, typically mediated by electron carriers or acceptors, resulting in the transfer of energy and/or the reduction-oxidation (redox) transformation of chemical species. This activity is fundamental to various biological processes, including cellular respiration and photosynthesis, as well as numerous enzymatic reactions involved in metabolic pathways.
Identifier: GO:0009055
Parent terms: is a molecular_function
Child terms with annotated genes: cytochrome-c oxidase activity (4); electron-transferring-flavoprotein dehydrogenase activity (2); quinol-cytochrome-c reductase activity (2); NADH dehydrogenase (ubiquinone) activity (16)
